GOCC_PORE_COMPLEX
Homo sapiens, MSigDB 2026.2.Hs, GO cellular component

pore complex

Exact source: GO:0046930

Members (24):
SLC25A4, CD34, ADAM10, BAK1, SLC25A5, C8G, TSPAN33, PDZD11, PLEKHA7, VDAC1, SPG7, SLC25A6, AFDN, C9, PPIF, DCD, C8A, BCL2, C6, SLC25A31, C5, BAX, C7, C8B
